TG(14:0/20:5(5Z,8Z,11Z,14Z,17Z)/20:5(5Z,8Z,11Z,14Z,17Z))
Homo sapiens, Harmonizome dataset HMDB Metabolites of Enzymes

Link: http://www.hmdb.ca/metabolites/HMDB42867
Set type: metabolite
Association: protein-metabolite associations by manual literature curation
Measurement: association by literature curation

Genes (34):
- APOA1 (apolipoprotein A1)
- MOGAT3 (monoacylglycerol O-acyltransferase 3)
- CEL (carboxyl ester lipase)
- APOB (apolipoprotein B)
- APOC3 (apolipoprotein C3)
- PNPLA3 (patatin like domain 3, 1-acylglycerol-3-phosphate O-acyltransferase)
- CES1 (carboxylesterase 1)
- MGLL (monoglyceride lipase)
- LPL (lipoprotein lipase)
- PNPLA4 (patatin like domain 4, phospholipase and triacylglycerol lipase)
- APOE (apolipoprotein E)
- DGAT2 (diacylglycerol O-acyltransferase 2)
- LIPF (lipase F, gastric type)
- CETP (cholesteryl ester transfer protein)
- SLC27A1 (solute carrier family 27 member 1)
- MOGAT1 (monoacylglycerol O-acyltransferase 1)
- PNLIP (pancreatic lipase)
- LIPG (lipase G, endothelial type)
- PNLIPRP1 (pancreatic lipase related protein 1)
- DGAT1 (diacylglycerol O-acyltransferase 1)
- PLB1 (phospholipase B1)
- LIPC (lipase C, hepatic type)
- CPT2 (carnitine palmitoyltransferase 2)
- CD36 (CD36 molecule (CD36 blood group))
- CPT1B (carnitine palmitoyltransferase 1B)
- LIPE (lipase E, hormone sensitive type)
- P4HB (prolyl 4-hydroxylase subunit beta)
- PNLIPRP2 (pancreatic lipase related protein 2 (gene/pseudogene))
- MOGAT2 (monoacylglycerol O-acyltransferase 2)
- LIPA (lipase A, lysosomal acid type)
- APOA5 (apolipoprotein A5)
- MTTP (microsomal triglyceride transfer protein)
- CPT1A (carnitine palmitoyltransferase 1A)
- APOA4 (apolipoprotein A4)
